Organism: Mus musculus
Source: CellMarker 2.0
Tissue: Liver
Condition: normal

Marker genes (17):
- Il1b (interleukin 1 beta): experiment (PMID 34900395)
- Cxcr2 (C-X-C motif chemokine receptor 2): experiment (PMID 34900395)
- Itgam (integrin alpha M): experiment (PMID 32591434); review (PMID 31803196)
- S100a9 (S100 calcium binding protein A9 (calgranulin B)): experiment (PMID 34900395, 35276271)
- Csf3r (colony stimulating factor 3 receptor): experiment (PMID 34900395)
- Mmp9 (matrix metallopeptidase 9): experiment (PMID 35276271)
- H3cit: experiment (PMID 31907001)
- Ly6g (lymphocyte antigen 6 family member G): experiment (PMID 31907001, 32591434); review (PMID 31803196)
- Cathepsin G: experiment (PMID 32027621)
- Ptprc (protein tyrosine phosphatase receptor type C): experiment (PMID 32591434)
- Fcgr1 (Fc receptor, IgG, high affinity I): reported as CD64; review (PMID 31803196)
- Ly6c1 (lymphocyte antigen 6 family member C1): review (PMID 31803196)
- S100a8 (S100 calcium binding protein A8 (calgranulin A)): experiment (PMID 34900395, 35276271)
- Ccrl2 (C-C motif chemokine receptor-like 2): experiment (PMID 34900395)
- Retnlg (resistin like gamma): experiment (PMID 35276271)
- Il1r2 (interleukin 1 receptor, type II): experiment (PMID 34900395)
- Cd24a (CD24a antigen): experiment (PMID 34900395)

Cell type: Neutrophil, Liver
Cell Ontology: CL:0000775
Papers: Understanding the Heterogeneity of Resident Liver Macrophages. Frontiers in immunology 2019 (PMID 31803196) | Increased neutrophil extracellular traps promote metastasis potential of hepatocellular carcinoma via provoking tumorous inflammatory response. Journal of hematology & oncology 2020 (PMID 31907001) | Hepatic CEACAM1 expression indicates donor liver quality and prevents early transplantation injury. The Journal of clinical investigation 2020 (PMID 32027621) | Loss of hepatic Mboat7 leads to liver fibrosis. Gut 2020 (PMID 32591434) | Dissecting the single-cell transcriptomeunderlying chronic liver injury. Molecular therapy. Nucleic acids 2021 (PMID 34900395) | Transcriptional switch of hepatocytes initiates macrophage recruitment and T-cell suppression in endotoxemia. Journal of hepatology 2022 (PMID 35276271)
